Organism: Homo sapiens
Source: Alliance of Genome Resources disease annotations
Evidence codes: IAGP association of genotype and phenotype

Associated genes (1):
- RP1L1 (RP1 like 1): implicated, IAGP

Disease: occult macular dystrophy
A macular degeneration that is characterized by a central cone dysfunction leading to a loss of vision with a normal fundus and normal fluorescein angiography findings.
Identifier: DOID:0050578
Synonyms: OCCULT MACULOPATHY; OCMD; OMD
Parent terms: is a macular degeneration
